Organism: Homo sapiens
Source: Enrichr library GO Biological Process 2026
Set type: genes annotated to a Gene Ontology biological process
Resource: http://www.geneontology.org/

Genes (56):
- BEX3 (brain expressed X-linked 3)
- CTNNB1 (catenin beta 1)
- CDK1 (cyclin dependent kinase 1)
- OGT (O-linked N-acetylglucosamine (GlcNAc) transferase)
- FSCB (fibrous sheath CABYR binding protein)
- PINX1 (PIN2 (TERF1) interacting telomerase inhibitor 1)
- PRMT3 (protein arginine methyltransferase 3)
- USP4 (ubiquitin specific peptidase 4)
- BEX1 (brain expressed X-linked 1)
- PARK7 (Parkinsonism associated deglycase)
- WNK1 (WNK lysine deficient protein kinase 1)
- CEP78 (centrosomal protein 78)
- BEX2 (brain expressed X-linked 2)
- SPRY2 (sprouty RTK signaling antagonist 2)
- SVBP (small vasohibin binding protein)
- TRIM21 (tripartite motif containing 21)
- HDAC8 (histone deacetylase 8)
- ISG15 (ISG15 ubiquitin like modifier)
- PER2 (period circadian regulator 2)
- TNFAIP3 (TNF alpha induced protein 3)
- DNAJB2 (DnaJ heat shock protein family (Hsp40) member B2)
- SIRT7 (sirtuin 7)
- U2AF2 (U2 small nuclear RNA auxiliary factor 2)
- CAV1 (caveolin 1)
- UBXN1 (UBX domain protein 1)
- SPOPL (speckle type BTB/POZ protein like)
- PRKCG (protein kinase C gamma)
- ADGRB1 (adhesion G protein-coupled receptor B1)
- CHP1 (calcineurin like EF-hand protein 1)
- MINAR1 (membrane integral NOTCH2 associated receptor 1)
- GTPBP4 (GTP binding protein 4)
- BEX4 (brain expressed X-linked 4)
- IVNS1ABP (influenza virus NS1A binding protein)
- KLHL40 (kelch like family member 40)
- MAGEA2 (MAGE family member A2)
- DNAJA1 (DnaJ heat shock protein family (Hsp40) member A1)
- CAMLG (calcium modulating ligand)
- CRY1 (cryptochrome circadian regulator 1)
- UFL1 (UFM1 specific ligase 1)
- N4BP1 (NEDD4 binding protein 1)
- SH3RF2 (SH3 domain containing ring finger 2)
- VPS28 (VPS28 subunit of ESCRT-I)
- RPS3 (ribosomal protein S3)
- BAG5 (BAG cochaperone 5)
- SENP2 (SUMO specific peptidase 2)
- AKT1 (AKT serine/threonine kinase 1)
- GNL3L (G protein nucleolar 3 like)
- HSPA1A (heat shock protein family A (Hsp70) member 1A)
- BAG2 (BAG cochaperone 2)
- PIAS3 (protein inhibitor of activated STAT 3)
- CAPN3 (calpain 3)
- COPS9 (COP9 signalosome subunit 9)
- NXN (nucleoredoxin)
- DCUN1D3 (defective in cullin neddylation 1 domain containing 3)
- SQSTM1 (sequestosome 1)
- HSPA1B (heat shock protein family A (Hsp70) member 1B)

Gene list: Negative Regulation of Protein Modification by Small Protein Conjugation or Removal (GO:1903321)
